Organism: Drosophila melanogaster
Source: Alliance of Genome Resources curated wild-type expression

Genes expressed here (4):
- dlp (dally-like): (embryonic stage 17, immunohistochemistry) PMID:21500363; (embryonic stage 16, protein expression) PMID:15043815
- Lk6 (Lk6 kinase): (third instar larval stage, in situ reporter)
- robo1 (roundabout 1): (embryonic stage 16, protein expression) PMID:15043815
- Sdc (Syndecan): (embryonic stage 16, protein expression) PMID:15043815

Further genes annotated to more specific terms (2):
- amn (amnesiac)
- nolo (no long nerve cord)

Structure: lateral longitudinal fascicle
Longitudinal fascicle that is found in a lateral position in the larval ventral nerve cord.
Identifier: FBbt:00015899
Parent terms: is a larval longitudinal connective
Child terms with annotated genes: CL fascicle (1); VL fascicle (2); DL fascicle (1)
